FRMPD1 (Homo sapiens): relations recorded in MSigDB transcription factor motif sets

FRMPD1 has its expression controlled by ETS2; FOXJ1; FOXO4; GFI1; HNF1A; KLF12; MYOD1; OR5I1; POU2F1; TFAP2A; TFAP2C; TFAP4.